G protein-coupled estrogen receptor activity
Homo sapiens, Gene Ontology annotations

Combining with estrogen and transmitting the signal across the membrane by activating an associated G-protein; promotes the exchange of GDP for GTP on the alpha subunit of a heterotrimeric G-protein complex.

Identifier: GO:0038054
Synonyms: G-protein coupled estrogen receptor activity
Parent terms: is a G protein-coupled receptor activity
Aspect: molecular function
Evidence codes: ISS sequence or structural similarity

Genes annotated directly (1):
- GPER1 (G protein-coupled estrogen receptor 1): enables, ISS
